# mixed glioma

Organism: Xenopus laevis
Source: Alliance of Genome Resources disease annotations
Evidence codes: IEA electronic annotation

Associated genes (1):
- rtel1.L (regulator of telomere elongation helicase 1 L homeolog): implicated via orthology, IEA based on RTEL1 (Hsa)

Identifier: DOID:5076
Synonyms: mixed gliomas; mixed neuroglial tumor
Parent terms: is a high grade glioma
